Gene set: positive regulation of intestinal absorption (GO:1904480)
Species: Caenorhabditis elegans
Database: WormEnrichr library Coexpression Predicted GO Biological Process 2018
Set type: genes predicted for the term from their co-expression with genes already linked to it

Genes (187):
aat-5, abts-3, ace-2, acy-1, acy-3, acy-4, aex-6, amt-3, atgp-1, avr-15, bar-1, bug-1, C01C4.3, cab-1, cal-4, camt-1, catp-7, cca-1, ccb-1, cccp-1, cdk-14, cdka-1, ceh-14, ceh-18, cha-1,
ckk-1, ckr-2, clip-1, cpna-5, daf-37, daf-5, dgk-1, dlk-1, dop-1, dop-2, dop-3, dop-5, dyc-1, dyn-1, eat-4, egl-10, egl-15, egl-19, egl-2, egl-21, egl-36, egl-8, exc-5, F10E7.9, F21D12.3,
faah-1, fbl-1, flp-1, flp-7, flp-9, frm-3, fut-8, gar-1, gar-2, gbb-1, gbb-2, gcy-28, glc-3, glr-5, gnrr-4, gpa-3, gpa-7, gpcp-1, gtl-1, hda-4, hif-1, hlh-30, ida-1, jnk-1, jph-1,
jun-1, K02E10.7, kcc-2, kin-1, kin-2, kin-29, klu-1, klu-2, kvs-1, lfe-2, lgc-39, lgc-50, lgc-56, lgc-58, lin-14, lin-18, lin-2, lite-1, lron-14, madd-4, marc-5, mec-1, mec-18, mec-4, mec-9,
mef-2, mgl-2, mgl-3, mlk-1, mrp-1, nac-3, nca-2, ncr-1, ncx-4, nep-2, nhr-3, nhr-6, nkb-3, nlg-1, nlp-1, nlp-14, npr-28, npr-3, olrn-1, pde-1, pde-4, pde-6, pdfr-1, pept-3, pkc-1,
plc-1, ptl-1, qui-1, rab-3, ras-1, rbf-1, rga-6, rig-6, rimb-1, sad-1, saeg-1, sbt-1, scd-2, sem-4, slo-1, slo-2, sng-1, snt-1, snt-4, snt-5, snt-7, sol-1, syd-1, tag-180, tax-6,
tbc-16, tmc-1, tom-1, tpa-1, trak-1, trk-1, trp-1, trp-2, twk-17, twk-43, twk-8, tyra-3, ubc-17, unc-10, unc-103, unc-104, unc-13, unc-14, unc-17, unc-18, unc-2, unc-25, unc-36, unc-41, unc-43,
unc-49, unc-53, unc-58, unc-64, unc-7, unc-77, unc-79, unc-80, unc-82, unc-9, vhp-1, zfh-2
